Organism: Gallus gallus
Source: Gene Ontology annotations
Aspect: biological process
Evidence codes: IEA electronic annotation

Genes annotated directly (3):
- ABCB1 (ATP binding cassette subfamily B member 1): involved in, IEA
- DGKQ (diacylglycerol kinase theta): involved in, IEA
- NR1H4 (nuclear receptor subfamily 1 group H member 4): involved in, IEA

GO term: cellular response to bile acid
Any process that results in a change in state or activity of a cell (in terms of movement, secretion, enzyme production, gene expression, etc.) as a result of a bile acid stimulus.
Identifier: GO:1903413
Parent terms: is a cellular response to lipid; is a cellular response to oxygen-containing compound; is a response to bile acid
